Organism: Homo sapiens
Source: Enrichr library Rare Diseases GeneRIF ARCHS4 Predictions
Set type: genes associated with a disease
Resource: https://www.ncbi.nlm.nih.gov/gene/about-generif

Genes (200):
GNG12, ITGAV, COL8A2, COL5A2, PARVA, CKAP4, TFAP2C, MYO10, MCAM, SCARF2, BPIFC, PLOD1, BAG3, TBC1D16, SOX10, CSPG4, SEMA5A, VAT1, MFGE8, KIAA1549L, BICD2, EFEMP2, BRWD1, COL1A1, P3H1,
PXDN, TSPAN4, FERMT2, PTPN14, LAMC1, ZNF503, ADAMTS1, GPC1, CTNNB1, CD81, LOXL1, PLPP3, EXT1, ASAP1, COLEC12, PHLDA3, FBXL7, GPX8, RALA, LOX, DAPK3, LOXL2, HTRA1, SELENON, IQCK,
SASH1, GPC4, SH3PXD2B, FZD8, HOXD13, TKTL1, FGFR1, SKA2, ZNF703, TEAD1, RAI14, CCN2, CCDC8, IGFBP2, PDGFRB, FKBP10, FRMD6, LAMB2, LAMP1, SAMD4A, POU3F3, CACHD1, FSTL1, TYRP1, NID1,
EFNB2, GPR143, SLC24A5, FBN1, CPEB2, FKBP9, FMN1, FOXD1, ZNF618, COL1A2, RCN1, RASSF8, PLXNA1, GPR161, NFATC4, MEX3A, PPIC, EFCAB7, TAGLN, SNAI2, HEY1, EMP1, OCA2, ARMC9, LAMB1,
FZD7, GAS1, MRC2, CTB-50L17.10, KIRREL1, TOB2, SNX25, GAN, VANGL2, ITGB5, CHSY3, FAM20C, NXN, CALU, SDC3, VIM, LRRC17, AMOTL1, LTBP2, UBTD1, TFAP2A, ANXA5, CD276, IRF2BPL, PMEL,
TOMM70, PXDC1, COL4A6, SEMA6A, ADGRL2, OLFML2B, TLE1, HYCC1, PMP22, PTGFRN, ADAMTS2, ZNF219, DBN1, CD63, KRT77, CDH11, NT5DC2, HES4, MARVELD1, COL4A2, MLANA, NOTCH3, SYDE1, TTYH3, AADACL2,
CLIC4, COL11A1, SEPTIN11, APBB2, RPS6KA2, FN1, LHFPL2, P3H3, ESM1, LAMA4, MEX3D, COL8A1, SPARC, HMX1, ITGB1, BMP1, TPM2, DAB2, CHST3, TIMP2, UACA, SH3BP4, HS6ST3, EVC, NAV2,
SPRED1, MMP14, ADAMTS7, AE000660.4, COL5A1, SDC2, CDON, HSPA6, MXRA7, FZD2, IGFBP7, SERPINH1, ITGA11, CDC42BPB, LARP6, CSNK1E, KCTD15, CALD1, TMEM98, GLI3, MITF, NRP2, CYTH3, SMO, GLI2

Gene set: Peters anomaly
